# TG(18:4(6Z,9Z,12Z,15Z)/14:0/18:4(6Z,9Z,12Z,15Z))

Organism: Homo sapiens
Source: Harmonizome dataset HMDB Metabolites of Enzymes
Set type: metabolite
Association: protein-metabolite associations by manual literature curation
Measurement: association by literature curation

Genes (34):
- APOA1 (apolipoprotein A1)
- APOA4 (apolipoprotein A4)
- APOA5 (apolipoprotein A5)
- APOB (apolipoprotein B)
- APOC3 (apolipoprotein C3)
- APOE (apolipoprotein E)
- CD36 (CD36 molecule (CD36 blood group))
- CEL (carboxyl ester lipase)
- CES1 (carboxylesterase 1)
- CETP (cholesteryl ester transfer protein)
- CPT1A (carnitine palmitoyltransferase 1A)
- CPT1B (carnitine palmitoyltransferase 1B)
- CPT2 (carnitine palmitoyltransferase 2)
- DGAT1 (diacylglycerol O-acyltransferase 1)
- DGAT2 (diacylglycerol O-acyltransferase 2)
- LIPA (lipase A, lysosomal acid type)
- LIPC (lipase C, hepatic type)
- LIPE (lipase E, hormone sensitive type)
- LIPF (lipase F, gastric type)
- LIPG (lipase G, endothelial type)
- LPL (lipoprotein lipase)
- MGLL (monoglyceride lipase)
- MOGAT1 (monoacylglycerol O-acyltransferase 1)
- MOGAT2 (monoacylglycerol O-acyltransferase 2)
- MOGAT3 (monoacylglycerol O-acyltransferase 3)
- MTTP (microsomal triglyceride transfer protein)
- P4HB (prolyl 4-hydroxylase subunit beta)
- PLB1 (phospholipase B1)
- PNLIP (pancreatic lipase)
- PNLIPRP1 (pancreatic lipase related protein 1)
- PNLIPRP2 (pancreatic lipase related protein 2 (gene/pseudogene))
- PNPLA3 (patatin like domain 3, 1-acylglycerol-3-phosphate O-acyltransferase)
- PNPLA4 (patatin like domain 4, phospholipase and triacylglycerol lipase)
- SLC27A1 (solute carrier family 27 member 1)

Link: http://www.hmdb.ca/metabolites/HMDB55357
